smoothened signaling pathway (GO:0007224)
Homo sapiens, miEAA, GO Annotations indirect mature

microRNAs (475):
hsa-miR-5010-3p, hsa-miR-548y, hsa-miR-21-5p, hsa-miR-92a-3p, hsa-miR-4796-3p, hsa-miR-148b-3p, hsa-miR-7847-3p, hsa-miR-548e-3p, hsa-miR-6833-3p, hsa-miR-16-5p, hsa-miR-1288-5p, hsa-miR-6882-3p, hsa-miR-4530, hsa-miR-582-5p, hsa-miR-1206, hsa-miR-197-3p, hsa-miR-1915-3p, hsa-miR-6847-3p, hsa-miR-944, hsa-miR-520d-5p, hsa-miR-375-3p, hsa-miR-4748, hsa-miR-8054, hsa-miR-652-3p, hsa-miR-1255a,
hsa-miR-107, hsa-miR-3675-3p, hsa-miR-5689, hsa-miR-4713-5p, hsa-miR-548ap-5p, hsa-miR-128-3p, hsa-miR-4722-5p, hsa-miR-2116-3p, hsa-miR-608, hsa-miR-573, hsa-miR-421, hsa-miR-4525, hsa-miR-3150b-3p, hsa-miR-760, hsa-miR-8485, hsa-miR-6867-5p, hsa-miR-519d-3p, hsa-miR-424-5p, hsa-miR-4487, hsa-miR-15b-5p, hsa-miR-6786-5p, hsa-miR-106a-5p, hsa-miR-7-1-3p, hsa-miR-149-5p, hsa-miR-6817-3p,
hsa-miR-544a, hsa-miR-4701-5p, hsa-miR-6834-3p, hsa-miR-215-5p, hsa-miR-20b-5p, hsa-miR-3143, hsa-miR-3178, hsa-miR-373-3p, hsa-miR-548ah-5p, hsa-miR-6739-5p, hsa-miR-6769b-5p, hsa-miR-3162-5p, hsa-miR-548ak, hsa-miR-3912-5p, hsa-miR-4494, hsa-miR-484, hsa-miR-6832-5p, hsa-miR-3650, hsa-miR-4789-3p, hsa-miR-6894-5p, hsa-miR-3065-5p, hsa-miR-3170, hsa-miR-4756-3p, hsa-miR-4328, hsa-miR-6740-5p,
hsa-miR-548e-5p, hsa-miR-6747-3p, hsa-miR-7849-3p, hsa-miR-548n, hsa-miR-93-5p, hsa-miR-4284, hsa-let-7f-5p, hsa-miR-548am-3p, hsa-miR-6793-3p, hsa-miR-509-3p, hsa-miR-125a-5p, hsa-miR-7110-3p, hsa-miR-4739, hsa-miR-30c-1-3p, hsa-miR-641, hsa-miR-411-5p, hsa-miR-3926, hsa-miR-4735-3p, hsa-miR-5047, hsa-miR-3924, hsa-miR-4319, hsa-miR-24-3p, hsa-miR-371b-3p, hsa-miR-548aa, hsa-miR-5706,
hsa-miR-324-5p, hsa-miR-181d-5p, hsa-miR-3149, hsa-miR-625-5p, hsa-miR-548w, hsa-miR-31-5p, hsa-miR-6767-3p, hsa-miR-3681-5p, hsa-miR-455-3p, hsa-miR-3153, hsa-miR-5588-3p, hsa-miR-5088-3p, hsa-miR-6890-5p, hsa-miR-8068, hsa-miR-504-3p, hsa-miR-3663-5p, hsa-miR-548as-3p, hsa-miR-4762-5p, hsa-miR-4723-5p, hsa-miR-24-1-5p, hsa-miR-2053, hsa-miR-3942-3p, hsa-miR-6729-3p, hsa-miR-6873-3p, hsa-miR-4722-3p,
hsa-miR-6818-5p, hsa-miR-4768-3p, hsa-miR-500b-3p, hsa-miR-3121-3p, hsa-miR-466, hsa-miR-6864-3p, hsa-miR-650, hsa-miR-202-3p, hsa-miR-297, hsa-miR-383-3p, hsa-miR-1471, hsa-miR-3915, hsa-miR-378a-3p, hsa-miR-223-5p, hsa-miR-548ad-5p, hsa-miR-6887-3p, hsa-miR-5698, hsa-miR-3173-3p, hsa-miR-942-5p, hsa-miR-4746-3p, hsa-miR-342-5p, hsa-miR-6764-3p, hsa-miR-6779-5p, hsa-miR-5692a, hsa-miR-548am-5p,
hsa-miR-548a-3p, hsa-miR-4480, hsa-miR-7106-5p, hsa-miR-147b-3p, hsa-miR-5693, hsa-miR-6733-5p, hsa-miR-6849-5p, hsa-miR-4768-5p, hsa-miR-4464, hsa-miR-7977, hsa-miR-6727-3p, hsa-miR-6870-5p, hsa-miR-548c-3p, hsa-miR-195-3p, hsa-miR-548ah-3p, hsa-miR-5187-3p, hsa-miR-4704-3p, hsa-miR-548ay-3p, hsa-miR-4717-3p, hsa-miR-4691-3p, hsa-miR-125b-5p, hsa-miR-4503, hsa-miR-574-5p, hsa-miR-548az-3p, hsa-miR-6812-5p,
hsa-miR-548aq-5p, hsa-miR-339-5p, hsa-miR-3190-5p, hsa-miR-548a-5p, hsa-miR-567, hsa-miR-4695-5p, hsa-miR-3160-3p, hsa-miR-4435, hsa-miR-95-5p, hsa-miR-187-3p, hsa-miR-6516-5p, hsa-miR-6824-3p, hsa-miR-4260, hsa-miR-154-5p, hsa-miR-4463, hsa-miR-1321, hsa-miR-223-3p, hsa-miR-5572, hsa-miR-873-3p, hsa-miR-6869-5p, hsa-miR-4726-3p, hsa-miR-6788-5p, hsa-miR-887-5p, hsa-miR-1292-3p, hsa-miR-548as-5p,
hsa-miR-1827, hsa-miR-6861-5p, hsa-miR-2114-5p, hsa-miR-6764-5p, hsa-miR-3613-3p, hsa-miR-324-3p, hsa-miR-449b-3p, hsa-miR-6744-5p, hsa-miR-143-5p, hsa-miR-4665-5p, hsa-miR-6878-5p, hsa-miR-519a-3p, hsa-miR-765, hsa-miR-1245b-3p, hsa-miR-6499-5p, hsa-miR-548at-3p, hsa-miR-548f-3p, hsa-miR-4502, hsa-miR-4781-3p, hsa-miR-548ab, hsa-miR-210-3p, hsa-miR-6516-3p, hsa-miR-6780a-5p, hsa-miR-20b-3p, hsa-miR-218-5p,
hsa-miR-744-3p, hsa-miR-1275, hsa-miR-2278, hsa-miR-548d-5p, hsa-miR-7108-3p, hsa-miR-203b-5p, hsa-miR-340-5p, hsa-miR-3662, hsa-miR-766-5p, hsa-miR-651-5p, hsa-miR-548ar-5p, hsa-miR-588, hsa-miR-877-3p, hsa-miR-1-3p, hsa-miR-140-5p, hsa-miR-23a-3p, hsa-miR-545-5p, hsa-miR-629-5p, hsa-miR-18a-5p, hsa-miR-4486, hsa-miR-548ae-5p, hsa-miR-590-3p, hsa-miR-4460, hsa-miR-1224-5p, hsa-miR-17-5p,
hsa-miR-4727-3p, hsa-miR-518c-5p, hsa-miR-670-5p, hsa-miR-379-3p, hsa-miR-3133, hsa-miR-615-3p, hsa-miR-7111-5p, hsa-let-7e-5p, hsa-miR-3655, hsa-miR-663a, hsa-miR-423-5p, hsa-miR-183-5p, hsa-miR-561-3p, hsa-miR-4447, hsa-miR-1252-3p, hsa-miR-548j-5p, hsa-miR-1249-3p, hsa-miR-4523, hsa-miR-181b-5p, hsa-miR-541-3p, hsa-miR-4313, hsa-miR-411-3p, hsa-miR-4704-5p, hsa-miR-519c-3p, hsa-miR-362-3p,
hsa-miR-431-5p, hsa-miR-3941, hsa-miR-6866-3p, hsa-miR-511-3p, hsa-miR-3609, hsa-miR-15a-5p, hsa-miR-92a-2-5p, hsa-miR-532-3p, hsa-let-7a-5p, hsa-miR-193b-5p, hsa-miR-548k, hsa-miR-548bb-5p, hsa-miR-1301-3p, hsa-miR-6840-3p, hsa-miR-6819-5p, hsa-miR-4266, hsa-miR-548ae-3p, hsa-miR-548c-5p, hsa-miR-16-2-3p, hsa-miR-7156-3p, hsa-miR-4779, hsa-miR-8077, hsa-miR-4789-5p, hsa-miR-559, hsa-miR-4651,
hsa-miR-4732-3p, hsa-miR-200c-3p, hsa-miR-30b-3p, hsa-miR-4782-5p, hsa-miR-6737-5p, hsa-miR-1908-5p, hsa-miR-5582-3p, hsa-miR-181a-5p, hsa-miR-5590-3p, hsa-miR-378j, hsa-miR-744-5p, hsa-miR-4455, hsa-miR-543, hsa-miR-548t-5p, hsa-miR-5585-5p, hsa-miR-4711-3p, hsa-miR-195-5p, hsa-miR-593-3p, hsa-miR-335-5p, hsa-miR-26b-5p, hsa-miR-3689b-3p, hsa-miR-5701, hsa-miR-1266-3p, hsa-miR-548b-3p, hsa-miR-548aj-3p,
hsa-miR-106b-5p, hsa-miR-133b, hsa-miR-4433b-3p, hsa-miR-6792-5p, hsa-miR-6718-5p, hsa-miR-6839-5p, hsa-miR-4279, hsa-miR-6769a-5p, hsa-miR-3191-5p, hsa-miR-568, hsa-miR-20a-3p, hsa-miR-4689, hsa-let-7b-5p, hsa-miR-5186, hsa-miR-149-3p, hsa-miR-6504-3p, hsa-miR-3689c, hsa-miR-6799-5p, hsa-miR-4728-5p, hsa-miR-6855-5p, hsa-miR-5100, hsa-miR-496, hsa-miR-32-3p, hsa-miR-548j-3p, hsa-miR-27a-3p,
hsa-miR-6895-5p, hsa-miR-141-3p, hsa-miR-1910-3p, hsa-miR-1273h-5p, hsa-miR-548x-3p, hsa-miR-4433b-5p, hsa-miR-3187-3p, hsa-miR-548az-5p, hsa-miR-18a-3p, hsa-miR-155-5p, hsa-miR-526b-3p, hsa-miR-4329, hsa-miR-6515-3p, hsa-miR-98-5p, hsa-miR-193b-3p, hsa-miR-4784, hsa-miR-193a-3p, hsa-miR-506-3p, hsa-miR-3616-5p, hsa-miR-519b-3p, hsa-miR-331-3p, hsa-miR-6511a-5p, hsa-miR-4786-5p, hsa-miR-19b-3p, hsa-miR-4664-5p,
hsa-miR-124-3p, hsa-miR-1913, hsa-miR-101-3p, hsa-miR-18b-5p, hsa-miR-30c-2-3p, hsa-miR-4537, hsa-miR-329-3p, hsa-miR-4764-5p, hsa-miR-6830-5p, hsa-miR-548h-5p, hsa-miR-1277-5p, hsa-miR-212-3p, hsa-miR-6080, hsa-miR-548s, hsa-miR-20a-5p, hsa-miR-326, hsa-miR-6785-5p, hsa-miR-4262, hsa-miR-4472, hsa-miR-654-5p, hsa-miR-383-5p, hsa-miR-548ax, hsa-miR-6804-3p, hsa-miR-548ay-5p, hsa-miR-6858-5p,
hsa-miR-561-5p, hsa-miR-3617-5p, hsa-miR-222-3p, hsa-miR-4427, hsa-miR-382-5p, hsa-miR-150-5p, hsa-miR-603, hsa-miR-3163, hsa-miR-345-3p, hsa-miR-4646-3p, hsa-miR-24-2-5p, hsa-miR-4680-3p, hsa-miR-4716-5p, hsa-miR-6747-5p, hsa-miR-4775, hsa-miR-1255b-5p, hsa-miR-4643, hsa-miR-132-3p, hsa-miR-181c-5p, hsa-miR-548av-5p, hsa-miR-526b-5p, hsa-miR-524-5p, hsa-miR-3672, hsa-miR-4686, hsa-miR-6499-3p,
hsa-miR-6760-5p, hsa-miR-548t-3p, hsa-miR-6883-5p, hsa-miR-4756-5p, hsa-miR-3689a-3p, hsa-miR-548i, hsa-miR-1236-3p, hsa-miR-1976, hsa-miR-186-5p, hsa-miR-6891-5p, hsa-miR-8063, hsa-miR-3529-3p, hsa-miR-147a, hsa-miR-934, hsa-miR-548b-5p, hsa-miR-196a-5p, hsa-miR-548au-5p, hsa-miR-192-5p, hsa-miR-4684-5p, hsa-miR-5000-5p, hsa-miR-7-2-3p, hsa-miR-450a-2-3p, hsa-miR-4433a-3p, hsa-miR-1260b, hsa-miR-188-5p,
hsa-miR-2113, hsa-miR-558, hsa-miR-555, hsa-miR-7154-3p, hsa-miR-142-5p, hsa-miR-548aq-3p, hsa-miR-3612, hsa-miR-548ar-3p, hsa-let-7c-5p, hsa-miR-583, hsa-miR-103a-3p, hsa-miR-338-3p, hsa-miR-6721-5p, hsa-miR-548ao-5p, hsa-miR-595, hsa-miR-4796-5p, hsa-miR-330-5p, hsa-miR-495-5p, hsa-miR-5010-5p, hsa-miR-5004-5p, hsa-miR-548ap-3p, hsa-miR-548o-5p, hsa-miR-296-3p, hsa-miR-7-5p, hsa-miR-6787-5p
